# Smad6 (SMAD family member 6)

Organism: Mus musculus
Source: ChIP-Atlas target genes
Method: ChIP-seq peaks within 1 kb of the transcription start site, averaged over public experiments; at most 1,000 genes are listed

Genes ranked by mean peak score (31):
- Rbbp8nl (RBBP8 N-terminal like)
- Tinf2 (Terf1 (TRF1)-interacting nuclear factor 2)
- Fam177a2 (family with sequence similarity 177 member A2)
- Fam177a (family with sequence similarity 177, member A)
- Zfp882 (zinc finger protein 882)
- Tmem54 (transmembrane protein 54)
- Prom2 (prominin 2)
- Slc44a2 (solute carrier family 44, member 2)
- Srrd (SRR1 domain containing)
- Hps4 (HPS4, biogenesis of lysosomal organelles complex 3 subunit 2)
- Parp2 (poly (ADP-ribose) polymerase family, member 2)
- Epn3 (epsin 3)
- Atp8b1 (ATPase, class I, type 8B, member 1)
- Oasl1 (2'-5' oligoadenylate synthetase-like 1)
- Arhgef10l (Rho guanine nucleotide exchange factor 10-like)
- Grhl2 (grainyhead like transcription factor 2)
- Faf1 (Fas-associated factor 1)
- Tmub2 (transmembrane and ubiquitin-like domain containing 2)
- Syt8 (synaptotagmin VIII)
- Mageb16 (MAGE family member B16)
- Or13d1 (olfactory receptor family 13 subfamily D member 1)
- Man1b1 (mannosidase, alpha, class 1B, member 1)
- Rnf166 (ring finger protein 166)
- Ctu2 (cytosolic thiouridylase subunit 2)
- Epcam (epithelial cell adhesion molecule)
- Grcc10 (gene rich cluster, C10 gene)
- Slc25a27 (solute carrier family 25, member 27)
- Cyp39a1 (cytochrome P450, family 39, subfamily a, polypeptide 1)
- Pgk1 (phosphoglycerate kinase 1)
- Serpine1 (serine (or cysteine) peptidase inhibitor, clade E, member 1)
- Ihh (Indian hedgehog)
